# female gamete generation (GO:0007292)

Organism: Drosophila melanogaster
Source: FlyEnrichr library GO Biological Process GeneRIF
Set type: genes linked to the term through PubMed papers that mention both

Genes (10):
192347 CycY dunk Gem3 grk kug mu2 sqh vas wac
